microRNA set: RP11-226L15.5
Species: Homo sapiens
Database: miEAA, NPInter mature

microRNAs (11):
- hsa-miR-106a-3p
- hsa-miR-382-5p
- hsa-miR-188-3p
- hsa-miR-1298-5p
- hsa-miR-27b-3p
- hsa-miR-6866-3p
- hsa-miR-376b-3p
- hsa-miR-4782-5p
- hsa-miR-376a-3p
- hsa-miR-218-1-3p
- hsa-miR-219a-5p
